ovarian primitive germ cell tumor
Homo sapiens, Harmonizome dataset DISEASES Text-mining Gene-Disease Association Evidence Scores

Set type: disease
Association: gene-disease associations from automated text-mining of biomedical literature
Measurement: association by text-mining

Genes (26):
- AFP (alpha fetoprotein)
- KPNA2 (karyopherin subunit alpha 2)
- LNPEP (leucyl and cystinyl aminopeptidase)
- HOXB7 (homeobox B7)
- GPC3 (glypican 3)
- PTHLH (parathyroid hormone like hormone)
- INHA (inhibin subunit alpha)
- SALL4 (spalt like transcription factor 4)
- MSX2 (msh homeobox 2)
- ALPP (alkaline phosphatase, placental)
- ALPG (alkaline phosphatase, germ cell)
- ALPL (alkaline phosphatase, biomineralization associated)
- ENO2 (enolase 2)
- BRCA1 (BRCA1 DNA repair associated)
- DICER1 (dicer 1, ribonuclease III)
- PGR (progesterone receptor)
- KRT7 (keratin 7)
- ANXA2 (annexin A2)
- WT1 (WT1 transcription factor)
- BRCA2 (BRCA2 DNA repair associated)
- SOX2 (SRY-box transcription factor 2)
- SRY (sex determining region Y)
- FGFR2 (fibroblast growth factor receptor 2)
- GSTA1 (glutathione S-transferase alpha 1)
- GFAP (glial fibrillary acidic protein)
- ESR1 (estrogen receptor 1)
